ganglion
Homo sapiens, Harmonizome dataset GeneRIF Biological Term Annotations

A group of nerve cell bodies located outside the central nervous system. The term is occasionally applied to certain nuclear groups within the brain or spinal cord, such as the basal ganglia. (BRENDA Tissue and Enzyme Source Ontology, BTO_0000497)

Set type: biological term
Association: gene-biological term associations from literature-supported statements describing functions of genes
Measurement: association by literature curation

Genes (99):
- APOE (apolipoprotein E)
- ASIC1 (acid sensing ion channel subunit 1)
- ATOH7 (atonal bHLH transcription factor 7)
- BDNF (brain derived neurotrophic factor)
- BMPR1A (bone morphogenetic protein receptor type 1A)
- BOC (BOC cell adhesion associated, oncogene regulated)
- CACNA1D (calcium voltage-gated channel subunit alpha1 D)
- CACNA2D1 (calcium voltage-gated channel auxiliary subunit alpha2delta 1)
- CADM1 (cell adhesion molecule 1)
- CALB2 (calbindin 2)
- CALCA (calcitonin related polypeptide alpha)
- CFTR (CF transmembrane conductance regulator)
- CHRNA4 (cholinergic receptor nicotinic alpha 4 subunit)
- CLCNKB (chloride voltage-gated channel Kb)
- CNTF (ciliary neurotrophic factor)
- CORT (cortistatin)
- CXCL10 (C-X-C motif chemokine ligand 10)
- CXCR4 (C-X-C motif chemokine receptor 4)
- DSCAM (DS cell adhesion molecule)
- EDNRA (endothelin receptor type A)
- EDNRB (endothelin receptor type B)
- ENO1 (enolase 1)
- FGF2 (fibroblast growth factor 2)
- FOS (Fos proto-oncogene, AP-1 transcription factor subunit)
- GAL (galanin and GMAP prepropeptide)
- GH1 (growth hormone 1)
- GJA1 (gap junction protein alpha 1)
- GRK1 (G protein-coupled receptor kinase 1)
- GRM6 (glutamate metabotropic receptor 6)
- GSK3B (glycogen synthase kinase 3 beta)
- HIF1A (hypoxia inducible factor 1 subunit alpha)
- HK2 (hexokinase 2)
- HSPB1 (heat shock protein family B (small) member 1)
- ITGA9 (integrin subunit alpha 9)
- JUN (Jun proto-oncogene, AP-1 transcription factor subunit)
- KCNK18 (potassium two pore domain channel subfamily K member 18)
- KISS1 (KiSS-1 metastasis suppressor)
- KISS1R (KISS1 receptor)
- KIT (KIT proto-oncogene, receptor tyrosine kinase)
- MAPK8 (mitogen-activated protein kinase 8)
- MAPT (microtubule associated protein tau)
- MBP (myelin basic protein)
- MRGPRX2 (MAS related GPR family member X2)
- MT-CO3 (mitochondrially encoded cytochrome c oxidase III)
- MTNR1B (melatonin receptor 1B)
- NCK2 (NCK adaptor protein 2)
- NGB (neuroglobin)
- NOS1 (nitric oxide synthase 1)
- NRG1 (neuregulin 1)
- NTF3 (neurotrophin 3)
- NTRK2 (neurotrophic receptor tyrosine kinase 2)
- OPA1 (OPA1 mitochondrial dynamin like GTPase)
- OPN4 (opsin 4)
- OPTN (optineurin)
- P2RX3 (purinergic receptor P2X 3)
- PGF (placental growth factor)
- PKD1L3 (polycystin 1 like 3, transient receptor potential channel interacting)
- POU4F2 (POU class 4 homeobox 2)
- PPARGC1A (PPARG coactivator 1 alpha)
- PRKCD (protein kinase C delta)
- PRNP (prion protein (Kanno blood group))
- PRPH (peripherin)
- PTEN (phosphatase and tensin homolog)
- PVALB (parvalbumin)
- RAMP1 (receptor activity modifying protein 1)
- RET (ret proto-oncogene)
- RTN4R (reticulon 4 receptor)
- S1PR3 (sphingosine-1-phosphate receptor 3)
- SCARB1 (scavenger receptor class B member 1)
- SCARB2 (scavenger receptor class B member 2)
- SCN10A (sodium voltage-gated channel alpha subunit 10)
- SCN8A (sodium voltage-gated channel alpha subunit 8)
- SCN9A (sodium voltage-gated channel alpha subunit 9)
- SERPINF1 (serpin family F member 1)
- SHH (sonic hedgehog signaling molecule)
- SIGMAR1 (sigma receptor chaperone 1)
- SIX6 (SIX homeobox 6)
- SLC22A5 (solute carrier family 22 member 5)
- SNCG (synuclein gamma)
- SOD1 (superoxide dismutase 1)
- SOD2 (superoxide dismutase 2)
- SOD3 (superoxide dismutase 3)
- STC1 (stanniocalcin 1)
- STMN2 (stathmin 2)
- TBK1 (TANK binding kinase 1)
- TLR3 (toll like receptor 3)
- TLR7 (toll like receptor 7)
- TLR9 (toll like receptor 9)
- TRPA1 (transient receptor potential cation channel subfamily A member 1)
- TRPM8 (transient receptor potential cation channel subfamily M member 8)
- TRPV1 (transient receptor potential cation channel subfamily V member 1)
- TRPV2 (transient receptor potential cation channel subfamily V member 2)
- TRPV3 (transient receptor potential cation channel subfamily V member 3)
- UCHL1 (ubiquitin C-terminal hydrolase L1)
- USF1 (upstream transcription factor 1)
- USF2 (upstream transcription factor 2, c-fos interacting)
- VEGFA (vascular endothelial growth factor A)
- WT1 (WT1 transcription factor)
- ZIC2 (Zic family zinc finger 2)
